Disease: Senior-Loken syndrome 9
Species: Mus musculus
Database: Alliance of Genome Resources disease annotations
Description: A Senior-Loken syndrome characterized by early-onset nephronophthisis and pigmentary retinopathy that has material basis in homozygous or compound heterozygous mutation in the TRAF3IP1 gene on chromosome 2q37.
Identifier: DOID:0061283
Synonyms: SLSN9; TRAF3IP1-RELATED CONDITION; TRAF3IP1-RELATED DISORDERS
Parent terms: is a Senior-Loken syndrome
Evidence codes: IEA electronic annotation

Associated genes (1):
- Ift54 (intraflagellar transport 54): implicated via orthology, IEA based on IFT54 (Hsa)
